# Tbx3 (T-box 3) (part 3 of 4)

Organism: Mus musculus
Source: TFLink, small- and large-scale evidence

Targets, continued:
Ubqln4 Ccn6 Mrpl41 Hsd17b3 Tnrc18 Nsl1 Lig4 Fah Lias Pygo2 Acvr2b Tsx Or51a10 Ldlrad4 Mettl28 Prcc Tspyl2 Hells Gm11992 Cyp4f37 Gata3 Hsbp1l1 Bcl7a Slc60a1 Ccer2
Pskh1 Uba7 Noazfp Kif11 Rgcc Shfl Hbp1 Dram1 Osbpl10 Grin2c Xpo1 Synrg Dynlrb1 E2f2 Rspo4 Gnptab Cdh11 Dipk1a Tmem167 Apold1 Il17rc Golm1 Anxa7 Lamp5 Clcn5
Utp23 Rbbp6 Fbxw14 Arl6 Slc13a2 Lrrc34 Crb3 Nphs1 Tradd Tinf2 Snap91 Txn2 Ccdc40 Taok1 St3gal5 Mea1 A330070K13Rik Abitram Scn10a Katnal2 Pkig Gna13 Gm42791 Gm9945 Sowahc
Dph3 Krt40 4833439L19Rik Fam184b Klhl8 Wnk4 Lipt1 Sgtb Krtcap3 Utp20 Relb Sugt1 Mical2 Foxh1 Wfdc1 Cfap206 Lhfpl6 Adgrd1 Asb16 Pja1 Grb7 B3gnt7 Fars2 Krt27 Cfap61
Ssx2ip Exoc5 Tmem192 Krt222 Tmem185b Nudt14 Eif2b2 Ccdc162 Sqor Muc1 Ntrk2 Bnc2 Srebf2 Nfic Ntng2 Csf1r Dapp1 Pofut4 Phlda2 Stard6 Adgrf1 Cmss1 Txnl4b Inafm1 Fgf6
1700001O22Rik Aff4 Krabd3 Ogn Lctl Scn7a Npc1l1 Emc10 Vsig10l Arap2 Trip6 Rtn4rl2 Cdh24 Ccn1 Flad1 Kif1a Gins2 Zfp946 Kmt5c Tmem87a Zswim8 Kdm6a Gm9918 Mtfp1 Sarm1
R3hcc1 Rpl36 Rbm47 Mettl9 Sobp Pms2 Eftud2 Trmt1l Sox17 Tmem33 Tmem216 Adamts1 Marchf9 Prx Atf1 Osgin1 Zfp839 Sema6c Wdr45b Sh3bp5 Styxl2 Ada Rai1 Slc6a13 Btg4
Fam90a1b Tank Adam3 Mypop Tfcp2l1 Gabrd Zfp541 Rilpl1 Abca1 Ackr1 Txndc2 Smyd4 Bnip1 Trim23 Atg2b Aco1 Iqcf1 Hoxc11 Acap2 Nsd2 Tcf20 Slc22a4 Slc39a10 Bhmt Gm13278
Ldb2 Reck Mgat4f Rhcg Cdk5rap2 Zfp397 Adgrf2 Rnf208 Ier5l Ttc32 Fcf1 Ctnna2 Cox4i2 Usp36 Slc20a2 Supv3l1 Synj2bp Shc3 Arhgef18 Gm1123 Try10 Ubxn1 Trit1 Epb41l3 Maneal
Yipf3 Atrn Cib1 Tnfsf9 Tars3 Csnk1g1 Vps45 Glrb Aass Trps1 Clk4 Rhno1 Prmt9 Lpar1 Erln Slc14a2 Ap3s1 Nipal2 Chuk Son Znrf3 Gm10912 Cdkn3 Plekha7 Ppif
Csgalnact2 Bend4 Tnfrsf13c Il4 Racgap1 Hmgcll1 Cers2 Wdr12 Lyz3 Rassf10 Stpg3 Cd34 Gm21974 Zfc3h1 Adam19 Lsm6 Hsdl2 Dbt Bckdha Elovl6 Apbb3 4930518I15Rik Flvcr1 Otp Sorl1
Slfn9 Xbp1 Chmp4c Pex11g Ddx19b Ankrd50 Ndufv1 Nifk Tgfbr3 Fam184a Tpm3-rs7 Gm9837 Slc17a8 Ppp1r17 Idh3g Lyrm1 Gnpat Snx33 Disp1 Phgdh Nup37 Rpap1 Dpysl4 Zfp647 Tent4b
Trib1 Tmem41b Cln5 Morn3 Bcl2a1c Trim21 Rprm Gfra2 Elac1 Ppp6r2 Pcdhga9 BC024978 Agl Fam161b Krtap14 Tspan4 Vps28 Cep128 Arhgap11a Fam110b Grm2 Vpreb1a Zfp35 Fcgrt Cxcl11
Arhgef7 Ccnk Steap1 Wbp1 Avl9 Fbxw2 Tle1 Trim44 Dleu7 Gng11 AK157302 Tmub1 Stab2 Dennd2b Necap2 Mllt10 Foxn4 Siral2 Cyb5r3 Gspt1 Mapk8ip1 Amer3 Tesk1 Rimkla Trappc13
Gm20422 Zcchc9 Tmem40 Tmem25 Wee1 Srrm4 B3gnt9 Fxyd4 Ppp1r35 Ksr2 Arpp19 Otud7a Abcd4 Acd Prss40 Lyrm9 Wsb1 Tmem170 Ccdc62 Gng5 Neil1 Cep76 Pde3a Tmem67 Irx1
Tnrc6c Zfp936 Myo15a St8sia1 Eme1 Clec4e Secisbp2 Gm14190 Nqo2 Crhr1 Fgf7 Muc2 Carmil1 Adamts17 Megf11 Mlana Pdia4 Mtf2 Siva1 Slc23a4 Klf8 Whrn Rdh10 Camsap1 Tgif1
Sult5a1 Ambra1 Tnfaip1 Or1ab2 Zdhhc20 Fcer1g Naaladl2 Bok Gm10941 Socs6 B4gat1 Sumf1 Mro Klhdc8b Pkmyt1 Tmem151a Mboat2 Ankra2 Cdkl5 Rbm4b Renbp Polg2 Rasgrf1 Trim16 Cyp4a31
Mt2 Kcnh6 D030025P21Rik Slc30a9 Limk2 Myh7 Fibcd1 Tmem38b Foxo6 9130213A22Rik Mtmr11 Dusp12 Cacna2d3 Cbr1 Man2c1 Dnajb13 Myh11 Oit3 Fam187a Zfp385c Npas2 Idh1 Barhl2 Sema6a Usp30
Ube2b Slc2a3 Gm11983 Mrgpra6 Lefty2 Rpl4 Trp53 Slc15a3 Zw10 Sel1l2 Stard7 Cyp2a22 Cpsf7 Dtd1 Smyd3 Zfp945 Drd2 Rab33b Gm20662 Kdm2b Cptp Mtch1 Nim1k Ddost U2af2
Abcc4 H2ac6 Wdr11 Mrpl17 Rbp2 Slc1a1 Pdzd11 Cbarp Brd3 Unc45b Grb2 9430097D07Rik Kctd4 Rad50 Mrpl39 Dlgap1 Dmtn Pmm1 Mxd1 Larp1 Dhx35 Cib2 Rpl10l Erp29 Rag1
Acot1 Ap2b1 Pofut1 Tmem64 Ca4 Armh4 Seh1l AU015836 Aars2 Ppp2r5e Slc68a2 Med22 Ccnh Msl3 Sack1c Pmp2 Tfb1m Vmn2r73 Prph Smc5 Nans Bglap Tmem50b Ptpn18 Crebl2
BC016579 Tmem120b Zfhx2 Aoc1 Zfp865 Hacd2 Sod2 Kmt5a Morc2a Skap2 Kit Nlgn2 Nt5c2 Ano1 Cmtm8 Fzd3 Mier2 Ubb Rpp14 Mipep P2rx7 Vrk2 Got2 Syp Rhog
Dus1l Obi1 Eif3j1 Ntpcr Cdiptos Patl2 Arf3 Ms4a5 Cox6a2 Unc93b1 Dchs1 Plcg1 Rplp1 Creb5 Gatd3a Phrf1 Ghrl E2f6 Cpa2 Lyar Tbcel Gdf15 Mroh3 Upf1 Snrnp27
Krtap22-2 Vezt Ndn Ipo9 Mypn Akt1 Arhgap36 Dennd2d Hhex Akain1 Ip6k1 Cntrl Sdhaf3 Spcs3 Cdk17 Rspo1 Tectb Tmx4 Krtap10-29 Rnft1 1500011B03Rik Mgat4c Smim1 Bcl2l12 Acads
Naf1 Fam13a Ppic Gclc Wdr4 Rspo2 Tgs1 Gstm3 Scyl1 Uqcc6 Sp4 Dcp1a Ptk2 Safb Ccdc33 Sdhc Bet1l B2m Lmod2 H1f3 Ppp4c Mgat1 Tigd3 Tmem268 Pcdh10
Carinh Scgb1b3 Tmtc2 Dhx58 Eef1akmt4 Pimreg Tmem270 Papln Togaram1 Ddx6 Edem3 Cd8b1 Rasgrf2 Neurl1b Nbeal1 Ly75 Shoc2 Gm10961 Rbm27 Cdc42bpg Tkt Pmm2 R3hcc1l Tyro3 Sgsm2
Noto Slc29a4 Rps15a Paqr6 Stfa2l1 Wdr86 Gng4 Npy4r Golm2 Osbpl8 Nr2f1 Pde12 Scgb2b26 Ttc28 Sptssa Aifm2 Rpl7 Rtp3 Vwf Ms4a6b Eci1 Armcx1 Mtap Oosp2 Nxph1
Ppm1g Ddx42 Kdm4a Top3a Rbm12b2 Pcdha5 Nkx6-2 Vps51 Pcdh17 Zfp704 Iqce Actc1 Hic1 Ccdc167 Msh4 Tmem245 Ppip5k1 Gm13090 Spc24 Meaf6 Asb2 Zbed3 Zfp672 Gsr Fev
Gabrg1 Gusb Sdcbp2 Nfatc3 Zfp810 9230109A22Rik Epb42 Ascc3 Mllt1 Nnmt Cdnf Sparcl1 Celf3 Cfl2 Sinhcaf Cracr2a Brsk2 Mrpl21 Gnai3 Xtbd1 Fastkd1 Rest Tdrkh Zdbf2 Sh3glb1
Dnajc14 Iqcb1 Gpr157 Rimklb Stk32c Cdkal1 Acoxl Sipa1l3 Opalin Kctd2 Tedc2 Adam2 Cpsf1 Cep120 Armc10 Capn15 Tmem239 Prrx2 Prm1 Rilpl2 Catsperg1 Foxl3 Slc38a1 Cnksr3 Bean1
Elmod3 Wap Trpc6 Cep44 Sec62 Rpl15 Fech Ctdp1 Nf2 Tdrd12 Hnrnpd Sap25 Zhx1 Aplf Prex2 Eef1a2 Eif5b Arl5a Scd4 Tm2d1 Gm3739 Pitpna Gcg Hspb6 Scyl3
Otx1 Mchr1 Ccdc17 Zcchc3 Zfp696 Tbl1x Chrna3 Lrp10 Rgs19 Mrgbp Ruvbl1 Ppp4r2 Mak Tmcc2 Terf1 Timp1 Slfn4 Taf9 Limd2 Fhl1 Clk2 Ccne1 Fam241b Ndufa10 Cfap44
Pwwp3b Enox1 Itgav Grik1 Il17f Fam217b Pilrb1 Stx17 Zfp408 Krtap4-1 Nsmce2 Zbtb18 Als2cl Ccdc180 Minpp1 Slc30a1 Nup58 Galnt17 Fgf4 Cfap298 Rars2 Tmem42 Bach2 Casp9 Tctn3
Rnf19a Manba Pgam5 Zfp646 Agk Phf1 Bloc1s5 Samsn1 Kcnk2 Klhl10 Mtf1 Cracr2b Tyw1 Ostm1 Nek6 Apaf1 Bloc1s4 Tecrl Maff Hoxc4 Psmc5 Suv39h2 F830045P16Rik Trap1 Mast4
Zfp607b Ndufa13 Creg1 Glt6d2 Prkn Edn3 Zfp207 Phkg2 Zfp599 Myl2 Tescl Rad51d AU041133 Rhoq Pgap3 Nt5el Mab21l3 Ccdc126 Emp1 Dpp8 Snrnp70 Klhl26 Lratd1 Esf1 Atp8b3
Card19 Zdhhc19 Ppp1r2 Gpr151 Pcca Hnf1a Rock1 Ctr9 Zhx2 Hgh1 Kcnq1 Mtmr14 Usp5 Tcf7l2 Slc35b2 Bambi Aplp1 Phospho1 Cast Ppp3ca I0C0044D17Rik Myh9 Fgd3 Kcng3 Rsf1
Fbxl14 Pjvk Rtraf Efcc1 Cstdc1 Bend7 Zfp316 Rtbdn Ibtk Lmx1a Srp19 Cygb Lmna Chst11 Map3k11 Alkbh4 Dync1i2 Cisd1 Atp1b1 Tspan13 Comtd1 Sac3d1 Tfe3 Trak2 Gm136
Eif4a2 Aph1b Rdh5 Zbtb43 Sprr4 Sun3 Letm2 Mrpl32 Gdpgp1 Kcnab3 Ethe1 Kcne2 Krtap28-13 Ttc39c Ndufb6 Epor B4galt1 Syngr1 Gad2 Mia2 Srek1ip1 Snn Reep6 Celsr3 Fbxo39
Metap1d Adra2b Mrps17 Armc5 Surf1 Slc4a10 Cyp3a13 Eif1b Epg5 Atp2b1 Hsd17b11 Bcl2 Slc35f2 Zbtb49 Amigo1 Hmgn5 Mgat2 Usb1 Sgcg Cd33 Trnau1ap Ggta1 Npepps Insig2 Plvap
Pla2g5 Foxr2 Rbm8a Pbdc1 Atp1b2 Gcn1 Maf1 Pomc Tmem179 Tmem160 Fbn1 Rhd Zhx3 Dmrt1 Vwa5a Crisp2 Sall2 Col12a1 Plscr1 Stxbp6 Fcor Krt10 Il4i1 Gcdh 9230106D20Rik
Odc1 Ifnlr1 Igsf21 Trpc2 Urm1 Nav3 Gm20390 Tmem176b Cacna1i Pfkl Aldh3b3 Anapc13 Nucks1 Drc2 Slc9a3 Slc4a4 Isx Syt3 Rad54l2 Rnf17 Ormdl1 Btc Syn3 Rab20 Exd2
Pdlim5 Zbtb6 Tsen15 Dpcd Mcph1 Gnao1 Wbp1l Mtif3 Zfp768 Fam151b Flnc Slc26a11 B4galnt1 Zswim5 Rab18 Trub2 Igf2 Fbxw17 Duox2 Bpifa3 Gm10549 Decr2 Arhgap20 Upb1 Fam171b
Chga Whamm Sfpq Col19a1 Adam11 Ssbp1 Wdr76 Itsn1 Or55b3 Fank1 Nudt1 Dcaf13 Hook3 Zfp791 Ttyh1 Ccdc134 2610028H24Rik Kctd11 Abcd2 Serpinb8 Nhlrc2 Rnf125 Il24 Lgi1 Rbbp9
Fdxacb1 Nae1 Lage3 Fezf2 Dnai2 Gpr108 Slc26a1 Crtc2 Acot13 Ascl2 Uvssa Ccdc137 Dhdds Rcor2 Mtcl1 Rps6ka6 Plekho2 Phf6 Ankrd44 Fiz1 Kctd17 Desi1 Or2t29 Ube2z Cst7
Filip1l Or9s14 Naprt Pgam1 Mterf2 Cog5 Adcy2 Adra1a Hsd17b2 Slc5a3 Tnfsf12 Tnfrsf4 Furin Gm5475 Rab3a Depdc1a Sec11c Ppp1cc Tmem130 Trub1 Lpin3 Psma2 Pcgf1 Epo Cbll1
Crybb2 Atp2b3 Utf1 Klf2 Trmt10c Etaa1 Btn1a1 Myo9b Zfp652 Cryz Srpk2 Lcorl Aqp4 Eif3g Klhl32 Ms4a13 Atp6v0e Zeb2 Slc6a15 Ciapin1 Txndc12 Inip Ptp4a1 C1qtnf3 Cntd1
Ryk Casc3 Sult2a7 Creld1 Smyd2 Wtap Dpp6 Carnmt1 Apela Kif5b Snrnp48 Capns1 Cd1d2 Zfp664 Bfar Cct6b Klhl5 Samd1 Arpc4 Mtrf1l Pknox2 Grhl3 Chek1 Bcar3 Fxr1
Gabpa Mab21l2 Acap3 Cntnap1 Pip4k2c Polrmt Gpkow Irf5 Cdkn2aip Ginm1 Selenot Slc26a10 Hipk2 Gak Igf1r Echs1 Mmrn1 Tmem163 Ubac2 Sptan1 Lamc3 Dusp16 Pygo1 Cnst Lrig3
Ubald1 Trappc9 Sik2 Kat2b Zfp369 Msmp Crtac1 Mstn Cyp7b1 Eri3 Ky Aqr Nmnat2 Pgam2 Opcml Angpt1 Thra Faxc Ccdc42 Gchfr Gm14393 Msrb1 Gtf3c3 Slc38a8 6430550D23Rik
Fmo5 Stx18 Foxk2 Uqcc5 Sit1 Stk16 Cyp24a1 Acsl4 Cpa5 Meltf Sfrp1 Abcc5 Zfp995 Sfrp2 Pdyn Trim69 Cd81 Slc25a54 Tmem26 Htr4 Rer1 Eid1 Ece2 Slc6a20b Nxph2
Serpind1 Muc5b Hnrnpll Csde1 Zbtb26 Gm26938 Timcc Aldh1a1 Ttc19 Tcp11l2 Mrpl46 Slamf8 Ankrd46 Taf9b Stk31 Golga1 Saxo1 Fxn Zdhhc13 Smim14 Eif2b4 Faah Fos Atad2b Ankrd66
Rhbdl2 Dcaf7 Irs4 Cdhr5 Scrt1 Bola2 Itprid2 Zfp989 Slc18a3 Anxa3 Batf2 Tatdn3 Dipk2b Tbc1d22b Tada3 Enpp5 Adamts19 Cachd1 Zranb2 Mcl1 Bst2 Mtrex Cct2 Adck5 Gm14548
Gopc Vstm2l Cyp2d22 Ppp6r3 Blcap Med7 Arfgap3 Mb Cpne3 Lamtor3 Gm43738 Esyt3 Tor1a Ggact Haghl Ppp5c Hsd17b12 Myo3a Gys1 Pola1 Dync1h1 Pnpo Nr5a2 Strip2 Traj46
Dbndd2 Trpc5 9330161L09Rik Nmt1 Gp9 Top2b Pcdh1 Cry2 Polr1c Col11a1 Myo1c Lypla2 Cnot6 Tns1 Rapgef2 Diablo Lyl1 Kbtbd4 Mcm3 Arfgef2 Mns1 Pvr Pkm C8b Tnfsfm13
Nanog Fyn Mdga1 Bloc1s2 Gm2237 Tpgs2 Rab29 Vps13c Tcaf1 Aasdh Slc35f3 Pou3f3 Calml3 Gm5414 Sez6 Ccdc82 Anapc2 Phf21a Colq Cdc42ep3 Nek5 A230052G05Rik Nme4 Srl Tatdn2
Tspan15 Cryba1 Alk Atxn7 Sh3d19 Slc4a8 Ttk Vps37c Sim1 Cnmd Tm7sf2 Tmem132a Fam114a2 Aup1 Oxld1 Grwd1 Mrpl16 Cers5 Vps8 Pik3r2 G6pc3 Cfp Armc7 Nt5dc1 Slc35e3
Mdfi Glb1l2 Kcna4 Lrrc9 Micu1 Zfp990 Zfp846 Fam131a 6820408C15Rik Nr2c2 Adamts20 Supt7l Lhx6 Rfx2 Zfp2 Arhgef28 Gm6658 Ccdc97 Ruvbl2 Gcm1 Adgrg1 Ntn3 Trim6 Rab38 Aqp1
Gm9747 Syn1 Zfp568 Plekhd1 Brk1 Tbc1d24 Sh2d3c Fam219a Ube2v2 Crebrf Acsl1 Tm9sf4 2310034G01Rik Socs7 Gstt3 Prss36 Pon2 Or10k2 Sec13 Upf2 Rab6b Cilp Ldaf1 Ighmbp2 Hmgn3
Cdca5 H2ac11 Fnip2 Ecd Zfp949 Scn11a Cisd3 Arhgap30 Stk3 Slc4a7 Btbd7 Sar1b Ddb2 Klhdc10 Terf2 Stac Cited1 Syt4 Ust Atg13 Ankrd17 Zfp92 Erich5 Lrrc36 Mgat5b
Slc5a2 P2ry2 Cox18 Ccdc61 Pim2 Cd7 Myorg Slc24a5 Catsper1 Dgkh Gsx2 Zfp692 Slc25a20 Dock9 Klk7 Ssh1 Zfp956 Fbxo5 Lepr Eri2 Maml3 Parp14 Serpinc1 Galnt6 Neurod2
Cd276 Cacng5 Sult2a4 Mettl2 Ugt1a6a Dcaf12 Mcidas Gja3 Bcl3 Tm6sf2 Pou2f2 Cypt12 Sp5 Tmprss11c Emc9 Slc16a12 Lypd9 Npy5r Man1b1 Klk1b26 Enkur Id4 Tfeb Dnajc10 Prepl
Tbc1d12 Aldh8a1 Cdk6 Ap3d1 Atp13a3 Pou2f1 Slirp Spmap2 Smc2 Plod3 Mef2d Prkar1b Med4 Klhl15 Zdhhc1 Etv3 Taldo1 Pigl Kcns3 Fdft1 Nccrp1 Aurkc Toe1 Bmp2k Cdk1
Tfap4 Ydjc Gaa Mastl Gm8257 Ubtd1 Nktr Ipo13 Pigx Mtus2 Fxyd5 Gm26620 B3galnt2 Bcam Gabra4 Scfd1 Ngdn Morc1 Art3 Map2k5 Krt6a Meikin Ca14 Fuom Ndufb11
Pgr15l Tmem86a Klk5 Ssr4 Cnot10 Rab3il1 Cgnl1 Csrp2 Adcy4 Abi3 Cep162 Wfdc2 Bbx Gadl1 Lars1 Lhb Cdk8 Uqcrh Slc25a3 Klhl18 Rmdn1 Pik3c2g Psd Them7 Sirpa
Drosha Parm1 Faap20 Bard1 Zfp108 A930009A15Rik Mob4 Sun2 Mrm1 Isoc1 Iffo2 Psmb3 Oxsm Cebpa Klhdc3 Slco2a1 Slc35e2 Clec2m Hjurp Sycn Cnr1 Vax2 Uckl1 Jmjd4 Erh
Ass1 Arl10 Tnc Nde1 Mex3a Slc25a23 Cnn3 Prr19 Prr33 Tmed2 Paqr8 Drc11l Evpl Prxl2a Myadml2 Parg Irx6 Parl Tmem88 Rnf126 Tnpo1 Cep350 Lgals12 Atp10d Prkacb
Rilp Ufl1 Tpm4 Foxb2 Gm10198 Eef1d Peak1 Paxx Nfrkb Smarca5 Lin7a Uck2 Zfp943 Large2 Ppp1r3b Gm4779 Pappa 1700020L13Rik Islr Arhgef15 Mga Thpo Tbc1d9 D130043K22Rik Sfmbt1
Tbc1d10a Zfp661 Spata17 Git2 Nus1 Ccr8 Wfdc3 Slc2a8 Sgcd H2bc22 Tctn1 Med20 Map9 Mfng Srgap3 Rhov Pla2g2c Gtf2e2 Frmd5 Rrp8 1700113H08Rik Iqgap2 Tmem39a Pla2g2e Akap9
Stmn4 Cxcr5 Gmnn Ppp1r42 Cdk16 Tnfaip8 Anxa9 Mzt1 Rpgrip1l Gm1043 Nucleolin Dis3 Acp2 Snupn Plekhh3 Pax9 Dctn3 Pianp Defb21 Eif3f Klhl3 Tnk2 Aurkaip1 Nkd1 Ppp4r3b
Fkbp15 Napepld Dtwd2 Bet1 Trpa1 Phip Eng Pramel51 Ube2e3 Bsdc1 Tmed9 Ddx50 Strada Ccnc Sag Prss59 Hoxa2 Kcnh8 Col6a4 Ube2n Mroh6 Uspl1 Gm5141 Fam78b Ralgds
Tnfrsf21 A730061H03Rik Jsrp1 Nat9 Fam3a Ext1 Trbj2-4 Prpf8 Tubgcp6 Tgfbr3l Dusp18 Prss12 Plbd2 Ptcd3 Hibadh Dip2c Sptb Arid1b Panx2 B4galt7 Smg6 Mt-Cyb Zfp1007 Pate2 Caprin2
Yipf1 Mylip Fam221b Nfkbiz H2bc1 Kif1b C730034F03Rik Dync2li1 Nmur2 Timm8b Nrbp1 Zfp112 Slc35a5 Pom121l12 Gm10797 Gadd45g Igsf10 Rbm22 Taf7l Card14 Pask Pcbd2 Siglec5 Dpp4 Rwdd4a
Sanbr Pde1a Hjv Cripto Serf2 Atic Lamc2 E230025N22Rik Cnpy2 Cdc42bpb Bysl Gale Trank1 Lrrc10 Fgf5 Matn4 Insm1 Krt34 Sohlh2 Snx6 Prss41 Zfp511 Mcemp1 Ftcd Arl5c
Grhpr Pkp3 Prtn3 Gm21961 Dao Cnot9 4933421I07Rik Rarres2 Usp14 Pik3ap1 Dnal1 Slc25a16 Fbxw26 Zpbp Ubash3a Poc5 Klb Ptpn13 Tmem171 Ppp1r1b Dhrs13 Liph Cald1 Efcab5 Edem1
Tra2b Cyp2a5 Il31 Spag5 Tmem97 Sp2 Stt3a Mageb3 Anapc5 Abca13 Slc25a40 Ppp6r1 Ngly1 Slc8a3 Medag Laptm4a Atrx Siglec15 AI606181 Xndc1 Chd5 Ndufc2 Rras2 Slc38a11 Fignl1
Rhbg Smarcc1 Fgd4 Or9k2 Tdrd3 Ly6h Clcn4 Ogt Gpr162 Ctu2 Fads6 Mst1r Timm10 Cep112 Nab1 Hp1bp3 Vps53 Cisd2 Pacs2 Abcc3 Rpl29 Ube2ql1 Spata20 Dap3 Aurka
Atpaf1 Rundc3a B3galt1 St3gal3 Spag16 Prelid3b Hscb Hspa9 Plekhb1 Wapl Ttc8 Ppil1 Mpzl1 Gpx3 Duoxa1 Ms4a4c Ap4s1 Akt3 Slc5a4b Gm6034 Lyplal1 Epb41 Pstpip1 Lime1 Duxf3
Cobl Azi2 Pcdh18 Thbs1 Ces1b Slc66a1 Sema4d Cyp2d12 Rab3gap1 Rab27b Cln3 Dnah2 Hcfc1r1 Camkv Tmem200c Calhm1 Crtc3 Ankrd35 Kxd1 Cage1 Rabgap1 Tgm5 Tcf7 Scx Trim28
Psma8 Ube2t Timm21 Prr5l Csmd1 Slc6a17 Gm20715 Akp3 Klhl20 Psmd3 Kcnip2 Ankmy2 Gm13274 Rsrc1 Bpifa1 Isy1 Krt14 Sbno1 Ikbip Dnajc11 Rbsn F3 Ccdc85c Krt15 Xrn2
Ndufa6 Cep89 Psmc4 4933424G06Rik Usp31 Ahi1 Pard3 Mcc Ndufb9 Gm44503 S100a6 Nipbl Pepd Esco1 Igf2bp1 Barhl1 Pex13 Mrgprh Tnfrsf10b Rpl12 Ascc1 Col6a1 Zmynd11 Cimip4 Jdp2
Spsb2 Ormdl3 Rrm1 Gm12258 Dab2ip Gm9758 Rnps1 Htra1 Dbp Gm28042 Nkx2-2 Ehd3 Dpy19l4 Pnldc1 Dhx9 Capza2 Rpn2 Gm42878 Trip13 Fez1 Zfp141 Actn4 Krt88 Crkl Itga4
Afp Tmx3 Rmnd5b Acbd7 Gm13889 Snrk Tubgcp4 Clybl Cadm4 Slc29a2 Gpr176 Pknox1 Tek Ccn3 Pdcd6 Rfc4 St14 Tg Efr3a Ptch2 Adra2c Slc22a3 Luc7l2 Pole3 Tent5a
Fimp1 Vsir Ric8a Cpne4 Crygd Nxpe4 Cutal Neurod1 Cebpd Ptgr3 Kmo H2bc18 Adk Wnt5a Snx24 Cd46 Tbx4 Sec11a Kcns2 Kpnb1 P2rx6 Ly6k Kcnb1 Spopl Hace1
Ctsl Hectd1 Chdh Dctn2 Pfdn4 Dsel Klhl17 Zfp248 Hsd17b13 Srp9 Ubap1 Trim7 Larp7 Zfp871 Cep85 Arhgap44 Cdc20b Ptpn23 Zxdc Sbpl Tefm Snrpe Slc25a12 Gja5 Napsa
Myo1b Ppara Rpl37 Prrt4 Ripk1 Slc17a5 Osbpl3 Tasor Ramp1 Chd1 Wbp11 Raver2 Capn9 Ankrd61 Dnaaf1 Amt Aox4 1700003F12Rik Rcan2 Zfp771 Rassf6 Hdac10 Cd164l2 Nr1i3 Tox
Soat1 Casp6 Kcnj11 Atp8b4 Top3b Actr3b Rfx6 Cfap97d2 Rbx1 Psme2 Ppp2cb Gsdma3 Zbtb7b Gm20538 Fam216a Hectd4 Fstl3 Rsph6a Rbm46 Nek7 Cpn2 Mtfmt Klhdc7a Krt26 Pcbp3
Srr Adamts4 Trpv2 Nos3 Adgre5 Pcdh19 Alkbh1 Ciao3 Senp1 Brms1 B3gnt6 Rasa4 Plekhg2 Zscan5b Txnl4a Smg1 Trim56 Prpf19 Fam227a Myo5b Spink4 Ints6l Gnl3 Angpt4 Mecom
Zfp512b Srsf5 Card10 Gm14180 Ndufaf2 C2cd2l Gpt Nr2f6 Gosr2 Srsf2 Lpp Hacd1 Pkd1 7530416G11Rik 4930523C07Rik Cavin4 Obscn Foxi1 Ccng2 Ttbk1 Ttf2 Cimip5 Prkcb Rpl26 Rap2c
Lrmda Tasor2 Atp5f1b Mblac2 Pex26 Dcun1d3 Kcnj8 Patz1 Gucy1b2 Cdh10 Tmbim1 Utp18 Phkg1 Nfe2l2 Efcab14 Snai3 Akap10 Fcgbp Crybg1 Tsnaxip1 Samd5 Mapk12 Fbxo47 Stk40 Cyb5r2
Ppp3r2 Tmem223 Rgs22 Mbnl1 Nploc4 Arhgef40 Ssu72 Dnali1 Hrh3 Zbtb2 Gm37388 Mlkl Vcf1 Ccdc107 Gm28308 Diras1 Crabp2 Dcph1 Ccdc92b AI854703 Ca3 Nup214 Rpl31 Zfp410 Cep126
Cbln2 Aff2 Fgf18 Dnttip1 Lilra6 Lsm14a Arfgef1 Sat2 Galnt15 Zfp982 Tnrc6b Cfap300 Add1 Abi3bp Spint5 Tmprss4 Chrnb1 Ca10 Catsper3 Adat1 Hsd17b4 Yes1 Scrn1 Tmem98 Myo1e
Prc1 Hfe Med9 Or2h1b Sec24a Dgkq Gramd2a Gpam St8sia6 Garnl3 Trpm6 Or2a5 Ext2 Ctxn2 Inhbb Dcst1 Atxn1 Gpr87 Tmem209 Folh1 Rab2a Smc1b Inpp5k Cdh16 Relt
Rpsa Pnn St8sia3 Sprtn Specc1 Scaf1 Lrrd1 Ca12 Dscc1 Bclaf3 Slc7a6os Elfn2 Bud23 Xkr4 Icmt Hoxd8 Hand1 R3hdml Zfp174 Mrps15 Eif2b3 Gm29427 Brpf1 Rassf2 Abhd15
Lxn Pck2 Drg2 Lrrfip2 Fbxw10 Sco2 Mgp Hoxc6 Btbd2 Exoc6b Slc60a2b Syt8 Bpgm Zswim7 Rcc2 Zfp276 Fam78a Lrrc52 Galr1 Polr3h Nfib Deup1 Slc25a47 Speer4c2 Il10
Cxcr6 Tmod2 Shisal1 Epha4 Ptgdr Triap1 Ybx1 Tshz2 Igsf9 Abhd6 Hcn3 Vim Ebag9 Uba2 Prss52 Adgrl2 Fbxo8 Mrps18a Mrps5 Susd5 Tmem266 Zmat2 Lrch4 Zfp507 Castor1
Tpbg Rapgef4 Eif4g3 Rpl7a Recql4 Depdc5 Tmcc3 Hsd11b1 Runx2 Atg5 Ipp Pdap1 Cstad Msc Cenpx Nek2 Zfp715 Stx12 Six6 Pla2g4b Gtf2h1 Grik4 Ppt1 Mllt11 Gm826
Upk3b Mcm6 Mogat2 Dennd4b Ubc Robo2 N4bp2l1 Slc37a1 Zfp219 Col8a1 Rpl27 Crim1 Col4a4 Gigyf2 Syt14 Myocd Fignl2 Galnt13 Tk1 Trappc11 C9 Cldn10 Zfp322a Cct5 Niban2
Pip5k1b Pitx2 Hmmr Tpcn1 Zfp532 Ccn2 Syt2 Gtf3c2 Lrrc14 Dpt Usp53 Hdgfl2 Stag2 Vstm2a As3mt Cdk10 Cdkl4 Dok2 Rgsl1 Plaur Trp53bp1 Map6 Galnt1 Rnf20 D3Ertd751e
Aen Nr5a1 Tmem179b Rbis Megf8 Khnyn Ghr Spata32 Rpap2 Has3 Tedc1 Zfp365 Czib Cit Slfnl1 4921508M14Rik Inpp5f Scgb1b30 Dctn1 Cdc50b Poln Slc39a13 Krt17 Tnni2 Prkdc
Uqcc2 Nradd Rhou Nkapl Mterf4 Or52d1 Pkhd1 S1pr3 Bcas3 Smad3 Tcf25 Mrpl30 Galnt9 Psmc6 Mapk1ip1l Gas2l3 Ptpra Atp11a Htr6 Mslnl Krt77 Dld Ca13 Ip6k2 Fhl4
Cpsf4 Zfp26 Ino80 Rbm6 Triobp Mettl27 Afg1l Nrcam Tln2 Frem1 Coa8 Nsun4 Adamts15 Tbx5 Ppp1r3d Lsm12 Fancd2os Zgpat Trp53rkb Arhgap42 Ddt Slc25a4 Il19 Clec4g Cenpn
Lyzl4 Atxn3 Gng14 Tbccd1 Lrrc7 Tmem184a Ppp4r4 Litaf Cav1 Zc3hc1 Ppfibp2 Sell Hdac4 Slit3 Arl4a Dmac2 Serpinf1 Mat1a B930094E09Rik Gphr Traip Fem1c Marchf11 Msmo1 Raly
Laptm4b Nav2 Golph3l Ptgfr Smim15 Shox2 Rpl21 Ptgs1 Gabrq Gm10722 Lmo2 Ncoa1 Col9a2 Cnot7 Ndufab1 Tpsg1 Mtnd5 Pacrgl Gm10959 Dgkz Piezo1 Zbtb5 Alkal2 Rpl3 Gpr25
Rnf115 Btg1 Cd4 Golga7b Agrn Mtmr9 Mgst1 Crls1 Sh3bgrl2 Arl8b Tenm4 Hoxb7 Tars1 Accsl Srms Anxa5 Hmces Rnd1 A930033H14Rik Trmt6 Zfp93 Hspa5 Mkrn2 Rpa1 Psmd6
Ankrd45 Slitrk3 Itga3 Ifitm1 Kcna6 Tbrg4 Plxnc1 Hdac7 Gstm4 Hmx3 Fn1 Zfp593os Nrg4 Zfp451 Det1 P2rx2 Cherp Btbd8 Fam98c Cirbp Nkx6-1 Bloc1s1 Plekhg3 Dele1 Lrrc43
Ldhb Nadk Gata3os Osbpl6 Meis1 Zmym1 Eddm13 Scamp3 Sfswap Cwc22 Acsm5 Bcas1 Mmp7 Htr2b Eif3m S1pr5 Usp40 Zbtb25 Zfp414 Clpp Tnik Hsd17b7 Wdr27 Trim46 Rc3h1
Ccnyl1 Parp9 Ppargc1b Miga2 Sox8 Mpv17l2 Iglv1 Alox5ap Mrps21 Bmerb1 Alg14 Fgf23 Tmem45a Bhmt2 Pik3c2b Abcc8 Lbp Rgs3 Dnaaf19 Med6 Gtf2b Hnf4a Mbtd1 Tent4a Lrrc66
Eloa Pbx4 Stx7 Fahd1 Yju2b Aurkb Tmem229b Snx29 Gast Ogdh Naxd Rybp Ntm H2ac22 Slc7a6 Cds1 Tubb2b Ncbp1 Igdcc4 Cfap69 Uchl3 Cxxc5 Crtap Ptpn21 Phlpp1
Dnttip2 Mmel1 Dcp1b Homer2 Sec22b Kank1 Rhobtb1 Sh2d6 Emc2 Mettl6 Ppp1r15b Rab34 Pla2g12a Fam24a Cib3 Gm3604 Pik3r1 Myl6b Lrriq3 Commd10 Llph Fig4 Bpnt1 Cpne9 Ywhaz
Neto1 Tbpl1 Ctbp2 Oprd1 Cyp2d34 Ica1 Itga1 Rps6kl1 Bnipl Gpld1 Ckap2l Tmtc3 Rwdd1 Slc24a2 Arhgap31 Vasp Tbcd Naa11 Snx14 Nif3l1 Tbxas1 Rp2 Slc41a3 Rps6ka5 Mrps10
Irf8 Pbld2 Xkr6 Zfp787 Bak1 Angpt2 Bin2 Dnajc5 Suds3 Cyp51 Cdr2l Wwc2 Rbm5 Rhoa Thrap3 Calcoco1 Papss1 Trmt1 Phf14 Dgki Acat3 Cdc7 Pcdhgb6 Bahd1 Armcx4
Eef1g Eef1akmt1 Zfp384 Cdk11b Setbp1 Ckb Il1rap Zbtb14 Ubl3 Edc4 Anks6 Il13ra1 Itpr3 Socs5 Ccdc22 Cops6 Entpd2 Tesmin Pced1a Adgra2 Colgalt2 Zfp382 Cic Sgk2 Tomm5
Erich6b Kcnd3 Il17rb Micall2 Kcnq2 Hs6st2 Psma3 Entpd8 Tmsb4x Slc29a1 Gpr155 Dpf2 Lancl2 Uros Taf5 Nwd1 Artn Atm Snx18 Boll Mettl5 Itgb3 Tusc2 Fbxw5 Tph1
Gpr179 Creld2 Mrps31 Hnrnpf Peli1 Zfp280d Rap1a Pfn3 Pus7l Cfap74 Hpcal1 Cab39 Crbn Efemp2 Bmyc Slc25a30 Ccdc121rt2 Alkbh5 Prokr1 Lin9 Zc3h12d Cyp4f16 Pakap Cimap3 Olfr64
Slc7a5 Armh3 Nr1h2 Dhodh Elof1 Cyp2g1 Axdnd1 Cplane2 Trdmt1 Lysmd4 Api5 Exoc1l Pcp4 Acadsb Taf12 Rnf212 Klk12 Alkbh2 Gorasp2 Veph1 Nedd1 Ttpal Pabpc4 Rbms1 Sem1
Gda Cep20 Ostc Cryaa Pigu Ccdc124 9130230L23Rik Mn1 Tars2 Itpkc Shld2 Polm Tfdp1 B230104I21Rik 8030474K03Rik Gem Gm10699 Tmem38a Ppp1r21 Tgfbrap1 Nlrp5 Ing3 Hpgds Mlec Dusp1
Asnsd1 Cfap91 Adamtsl2 Ms4a4d Prpf38b Vegfa Trim13 Tmem247 Paxip1 Psmf1 Cracdl Acot9 Sh3gl1 Trmt11 Ttl Tbx15 Ptpn5 Pdcd10 Lrfn1 D630039A03Rik Ank Dtnb Nme3 Nbea Pbk
Iba57 Osbp Rheb Lypd3 Oard1 Rida Bcat2 Myo1f Tll1 Fermt1 Ttc12 Krtap12-20 Fli1 Sez6l2 Klhl21 Snip1 Ensa BC051019 Gm28043 Ccdc81 Pcsk2 Susd4 Dnajc12 Gm8206 Zmat3
Prf1 Il17d Cyp26b1 Asph Adam30 Atp5f1e Acsbg2 Gabarapl1 Phldb1 Calm3 Trp53rka Nedd9 Cdc26 Gm10401 Dlc1 Gm2974 Bsnd Lrig2 Rgs6 Selenop Sec61a2 Cstf2t Emx2 Mavs Otop3
Fbxo11 Pop4 Xrn1 Cstdc2 Fam221a Mtdh Ccrl2 Abcb1a Zfp398 Fam168b Inpp1 Dennd6a Nup35 Gpr68 Pax4 Micos13 Ankrd11 Tcerg1l Suv39h1 Ugt1a10 Garin5a Ppl Frzb A930002H24Rik Or10ab4
Pak4 Stk24 Syt9 Hoxd4 Fanci Coxfa4 Gm5464 Cavin1 Gdi1 Neurl3 4930556J24Rik Rax Tph2 Plppr3 Chd3 Crispld2 Arc Prkrip1 Sde2 Muc13 Lamp1 Flt1 Npm2 Blzf1 Meox1
Cdh23 Cttn Cltb Fbxo46 Gucy1a1 Smad7 Cenpb Fbxl21 Rnf207 Lmo7 Bcan Ndufs6 Ykt6 Sertad1 Rnf225 Cdhr4 Papola Abcb7 Wbp2 Slc22a5 Tsr1 Tmem222 Epha3 Nectin3 Akt1s1
Gm17545 Adgre1 Rinl Atn1 Srpk3 Fbxl19 Hdlbp Col6a2 4930404H24Rik Hoxd13 Naaa Lsm7 Wsb2 Gm27029 Ckm Methig1 Cln8 Supt6 Pir Myoz3 Hpdl Nr3c2 Pkhd1l1 Zfp930 Poc1b
Chd2 Gpr19 Klk10 Vdac2 Egf Phkb Dusp28 Neu2 Cgrrf1 Edaradd Erp27 Zfyve1 Timm8a2 Ifna4 Eif2ak3 Pgap4 Dna2 Snrpa Tasp1 Mien1 Hexim1 Gm10577 Cacna2d1 Noct Lhx1
Fgg Dlgap3 Ganab Gdf7 Scfd2 Mid2 Clhc1 Nanos1 Lipa Tnrc6a Ubl5 Gm10308 Ap2a2 Etfa Gng10 Disp2 Pcsk6 Cobll1 Drc11 Ido1 Dkk2 Prss44 Nmrk2 Efna4 Pcdhb2
Tmem100 Brd8 Gpn3 Btd Rab8b Xaf1 Gm20671 Ahsa1 Calm1 Lin28a Syvn1 Smurf2 Crcp Fra10ac1 Rad1 Ugdh Atp9b Or9s13 Shank3 Pou6f1 Tbx2 Ankrd60 Tmem252 Styk1 Mrpl12
Vps13a Zic5 Rad23a Aldh1b1 Fam169b Sack1e Adhfe1 Ism1 Ppp1r9a Rbpj Rab37 Bag4 Ttc9b Dstn Fndc4 Pgbd1 Rnf38 Stk25 Frg2f1 Cdyl Spata24 Slc6a4 Pde6d Lypd6 Dnm2
Tceanc Ccno Pfn2 Chordc1 Fam149a Ak5 Zswim6 Slc30a3 Fam117b Fam117a Gpr55 Heyl Clnk Psd4 Plxna1 Kank2 Spata31e2 Prss56 Foxk1 D630044L22Rik Rint1 Uap1l1 Fgfr1 Gfi1b Zfp281
Rasip1 Rab40b Paqr5 Rab5if Stx16 Pdgfb Klf7 Zfp418 Tnnt2 Nsg1 Aox1 Taar4 Zbtb1 Mtbp Zfp1 Stard10 Pgbd5 Faap100 Zfp563 Map1s Foxn1 Hikeshi Sass6 Zfp444 Zp3
Proser1 Cdkl3 Rab31 Gca Gtpbp3 Ece1 Kat14 Zfp64 Dapk3 Klrb1b 1810062G17Rik Sdccag8 Krtap31-2 Mnx1 Abhd16b Cdkn1a Slc25a51 Il17a Rasl11a Csf2rb2 Tmem89 Wipi1 Rela Tmem63b Adamtsl1
Tbp Hoxd9 Rad18 Rhob Prob1 Zfp449 Mrpl45 Apbb1 Krtdap Cacna1c Caln1 Atp6v1d Prpf31 Map4k4 Nek9 Gata5 Nup153 Emid1 Twnk Bdh1 Scrib Olfml2a Myo7b Scara3 Tmem237
Dennd2c Sergef Fnip1 Asb7 Eid2b 9030612E09Rik Atf5 Epha1 Wdr75 Nckap5l Ccl9 Exosc3 Sp9 Plcl1 Gk5 Zglp1 Purb Tmed3 Ntmt1 Klhl41 Ccdc112 Rundc1 Cdh22 Pdcd7 Fam234b
Mtmr6 Timm22 Myo18b Dock10 Cd37 Lbh Dst Egr1 Zfp598 Rbm17 Akip1 Polr2c Dsc2 Me3 Milr1 Tbc1d10b Kcns1 Tff3 Gprasp2 Fam186a Cox4i1 Spty2d1 Lama3 Mag Ghrh
Stn1 Plppr2 Mageh1 Usp21 Shisa7 Ranbp6 Ecm1 Ggct 3425401B19Rik Gm12888 Klrg2 Fam171a2 Lmbr1 Gm26897 Pwp2 Palm3 Npcd Gnaz Cebpb LTO1 Pgap2 Slc6a19 Camk1g Or4c100 Zfp780b
Gfap Ryr3 Ctxn1 Rab1a Pes1 Eps8 Ttc23l Lss Coro1a Rab5a Cpsf3 Aagab Gapdhs Lynx1 Fuca1 Rasgrp3 Msantd2 Gm5447 Sema3b Khdc4 Lrp2 Phyhip Prg2 Spred3 Cfap45
Nell1 Samd14 Wdcp Nsmaf Mob3b Morn4 Mfsd11 Il9r Igflr1 Thoc7 Sult2b1 Irx2 Cux2 Rcor3 Ppm1k Baz1b Ifna11 Chrm3 Tut1 Cacna1a Pi4k2a Vav1 Pitx3 Ssu2 Hmbox1
Derl3 Coq10b H2-T24 Elf4 Slc25a53 Arhgef37 Vps26a Cfap58 Fstl1 Tpx2 Gabrb3 Bcorl1 Lrrc4c Rnf168 Gnpnat1 Mettl22 Porcn Dnaja4 Dlx5 Igll1 Strc Gadd45a Plcd3 Tspan6 Fam13b
Gnl2 Rcan3 Tnfsf11 Hcn4 Rbm12b1 Arpc1a Stimate Mdfic Upk2 Zscan21 Smim7 Mettl4 Cdk5r2 Gm128 Sel1l Gnai1 Defb28 Dnaja1 Pcyt1a Samtor Otud3 Stra6 Alox12b Dio1 Tsn
Xpo7 Spred1 Kcnh2 Cc2d1a Vldlr Calhm2 Jam2 Fbxo22 Uhrf1 Smarce1 Mttp Slc16a5 Ttf1 Prdx6 Erbb2 Ldb1 Dap Rhot2 Terb2 Nme1 Doc2g F5 Alppl2 Kmt5b Dapl1
Garin5b Zzz3 Ccdc7b Gpr161 Pou4f1 Mef2b Pptc7 Dact3 Loxl1 Psat1 Pxdc1 Slc43a2 Higd1a Izumo1 Gm4791 Prrt3 Sec61g Lmln Ndufs2 Eml6 Lrrc2 Elp6 Cpsf2 Ica1l Dnajb9
Dpy19l1 Spaca4 Cntnap5b Banp Tbc1d20 Slx4ip Ptprm Efcab9 Hspb2 Trim47 Susd6 Myo15b Mbnl2 Lrch1 Tulp3 Lamb1 Spcs1 Ccl7 Adora3 Atxn7l3b Vps35l Egfr A2m Ndufaf8 Ankrd63
Sema5b 4931422A03Rik Lpin2 H2ax 4921513I03Rik Mccc2 Aldh2 Psmg4 Sh2b2 Pogz Bub1 Nhlrc1 Sox7 Trim3 Cep19 Krtap2-20 Tmem178b Duoxa2 Cfap126 Fut10 Zbp1 Ly86 Slc26a3 Sec61bl Stkld1
Myzap Agfg2 Popdc3 Twf1 Cpne8 Fam240a Fgfbp1 Phyhipl Stat5b Gm527 Zdhhc2 Kdm1b Bhlhe40 Ripor2 Fyco1 Gpc1 Zfp28 Rab36 Wdr72 Ppm1m Ptger4 Trpd52l3 Rcl1 B4galt3 Brcc3
Xkr7 Keap1 Cd300ld3 Brd10 Unc119b Slc35f4 Kat6a Ssbp2 Chst12 Neb Pkp4 Ndufb3 Dnajc3 Col7a1 Spink8 Gjc2 Fer1l6 Olfml1 Sfxn3 Ide Fads3 Sgsm1 Elmo3 Dmwd Ighv1-11
Uroc1 Gstz1 Rims3 Zc3h15 Evc2 Nop58 Hccs Ldhc Col10a1 Cracd 5031410I06Rik Ccdc24 Fbxw24 Eps15l1 Psme1 Fam98a Mxi1 Tfap2e Olig3 Fam32a Il12a Tmigd3 Foxj3 Tmtc4 Rmnd1
Cidec Gdap1 St3gal2 Ppfia1 Wls Slc60a2c Zfp958 Ccdc186 Fgd2 Snd1 Ggnbp1 Filip1 Gm3164 Nkain1 Cyhr1 Cenpp Sec31a Ncoa2 Coch Gse1 Ddit4 Vcpkmt Tnip2 Ptpn4 Tent5b
Scn4b Tmem68 Lix1l Zfp407 Samd11 Ythdf2 Elavl1 Arhgef1 Enpp1 Cenpa Tmem145 Slc25a22 Fancc Ctla4 Gm10309 Matn3 Adsl Tsc22d2 Dpm2 Mturn Zfp345 Mrps9 Akr1b8 Lrrc40 Ppp1r1c
